Organism: Homo sapiens
Source: ChEA3 tissue library, cervix
Content: genes co-expressed with the factor in samples of this tissue

Co-expressed genes (300):
RP11-536L3.4 IGHVIII-44 HNRNPDL TLCD4-RWDD3 RIMBP3C NUFIP2 ZXDA YOD1 ZGRF1 AC107982.4 PPP1R15B DENND11 SRSF11 ZNF749 ATP5F1AP10 FUBP1 FRG1FP NR2C1 AC000081.2 HNRNPH1 SLC5A3 PAXBP1 ASB14 RP11-568G11.4 ZRANB2
RLIM IGHVIII-38-1 FBXO43 POLG2 RP3-468K18.6 SLF1 FBXO9 DCAF4L2 ZC3H11A PNISR RP5-966M1.5 C20orf202 CCDC54 ZBTB33 VCPIP1 TEX15 FAM185BP EXOC8 CDCA7 RP3-408N23.4 DMXL1 MYSM1 PRKAA2 PDE4D CDYL2
FRG1GP PTAR1 NANOGP6 KITLG VN1R81P MAGOH2P TEX56P TRMT13 DIO2 PURA PANK3 RAVER2 SUCLA2P3 RP11-474D14.2 MTERF2 SLC16A6P1 ELOCP19 SAGE1 RBAK ZZZ3 AC006130.4 LUC7L3 GNL3 RANBP6 RP11-175P13.3
MTX3 FHIP2A MAT2A RP11-326C3.16 SRSF1 CCNYL2 AP000866.1 ZSCAN9 LGSN TCERG1 ITPRIPL2 PTCD3 EFCAB7 DDX46 NKTR UBE2FP3 GOLGA4 ARGLU1 RP11-577H5.1 RP11-192M23.1 RP11-777F6.3 RBM26 ADAT2 ROCK2 ELK4
PTPRM CH17-260O16.1 ARHGAP21 AC079776.6 ZNF451 TMX2P1 GCNT1P1 PRPF39 GCNT2P1 SNRPFP4 ZBTB34 TUBE1 SOCS6 MTF2 KHDC4 KLHL11 PFKFB2 ATAD5 TASOR PRPF38B RHOT1 AC011290.5 SRSF2 RP11-114F3.5 RP11-110I1.5
LRRC58 THOC1 CMTM4 FASTKD1 ZFP62 SASS6 C1QL3 ALG9 CDC7 RP11-728K20.1 SETD6 PKN2 TIA1 MTRF1 RP11-265B8.5 SLX9P1 RP11-155G14.5 UBE2G2 CFHR4 RBM12B ZNF207 DUTP6 ZNF852 KLHL9 BMI1
YTHDC2 AL590762.11 VN1R82P CREBZF RP11-219A15.1 RP11-467H10.1 SCO1 IQCB2P MFSD8 PMS2 ZNF831 RP11-266L9.3 FAM76B RBMXL1 DNA2 RHEBP1 PPP4R3B ZDHHC23 FAM185A PRELID3B PRKD3 SH3GL2 PDE6C RP11-411B6.6 STOX2
LANCL1 C4BPB RP11-432M8.18 SNRPGP13 HSPE1P25 TPR AC013267.1 RP4-714D9.4 RP11-578F21.3 ZNF680 PDZD8 PAIP1P1 NTAN1P2 ZNF326 USP33 CRYGS EEF1AKMT2 RP11-521C10.1 CIAO1 PURB RP5-862P8.2 ANAPC5 PMS2P3 LPGAT1 NSMCE4A
PDIK1L CTA-246H3.11 TRIM33 ZNF121 ZNF460 ZMAT3 SKIC3 USP45 RP11-157L3.11 KLHL31 RP11-409K15.1 SLC25A36 RP11-203L2.3 PNN TRIM44 ZIC5 MALT1 RP11-835E18.4 RP11-29H23.7 RP11-10I6.2 SCML2 RP11-477E3.2 RGPD8 PLEKHA8P1 WDR43
VMA21 EZH2 ATMIN RPL31P50 CPSF6 ZKSCAN8P1 NEU3 BCL2 ABCD3 RPL23AP6 ZNF12 PRP4K OR1F12P CTD-3199J23.6 RPS20P4 ZBTB26 ZBED6 SYDE2 MTCO1P8 SENP6 MTAPP2 CENPF GTF2IP14 PABIR1 GFOD1
DGKE RP11-562I5.2 LUC7L2 PTPN4 SMIM18 CAPN7 TARBP1 ACKR4 AK3P3 FEM1B RMND5A CCAR1 VHL ETAA1 CRYZP1 OR7E162P DNM1L CTAGE6 ZSCAN29 ZFAND1 NAE1 TLCD4 ZBTB6 VPS54 GSTT2
BUB3 RP1-39G22.4 CLHC1 RNPC3 KBTBD6 ASAH2 HNRNPU POFUT3 PLK2 FBXO22 CACUL1 POM121L1P SRGAP2C SUZ12 RP11-562I5.1 SNRNP48 SFMBT1 MPHOSPH9 RP11-30H9.1 CEP57 ZFC3H1 TTC14 SMIM13 MATCAP2 EPM2AIP1

Transcription factor: ZXDB (zinc finger X-linked duplicated B)
